# DNA-directed RNA polymerase II, holoenzyme (GO:0016591)

Organism: Caenorhabditis elegans
Source: WormEnrichr library GO Cellular Component 2018
Set type: genes annotated to a Gene Ontology cellular component

Genes (57):
B0336.13, rtfo-1, rpb-9, xpb-1, rpb-4, rpb-10, taf-2, uri-1, mdt-31, mdt-18, mnat-1, gtf-2H1, mdt-6, taf-12, taf-9, rpb-5, taf-4, tbp-1, rpb-11, tlf-1, taf-7.2, gtf-2A2, rpb-3, ctr-9, mdt-17,
taf-11.2, rpb-8, taf-11.1, rpb-6, rgr-1, sna-1, fcp-1, cdc-73, gtf-2F2, taf-13, pqn-51, taf-1, ama-1, taf-6.2, let-49, tag-343, taf-6.1, mdt-8, cdk-7, gtf-2E1, taf-11.3, gtf-2H2C, rpb-7, gtf-2E2, cfp-1,
rpb-2, taf-7.1, mdt-4, gtf-2H4, rpb-12, pafo-1, gtf-2H3
